Organism: Mus musculus
Source: ChIP-Atlas target genes
Method: ChIP-seq peaks within 1 kb of the transcription start site, averaged over public experiments; at most 1,000 genes are listed

Genes ranked by mean peak score (1000):
Fyco1, Zcchc8, Alyref2, Poldip3, Tmem43, Chchd4, Rdm1, Phf13, Pierce2, Ccpg1, Gid4, Zcwpw2, Azi2, Calcoco1, Smpd3, Wnk1, M6pr, Krr1, Nop14, Grk4, Atp5po, Crebl2, Ncln, Birc5, Lcorl,
Cmas, Sympk, Foxa3, Parp2, Ttc13, Arv1, Serpini1, Pdcd10, Serbp1, Rpgrip1l, Fto, Tubgcp3, 9430015G10Rik, Slc35b4, Psmd3, Kif2c, Cnot4, Sec61a1, Chchd6, Morf4l1, Gtf2h4, 1110004F10Rik, Calr3, 1700030K09Rik, Qtrt2,
Ccdc191, Mrpl19, Lrwd1, Alkbh4, Trak2, Nup93, Zfp148, Aplf, Eapp, Ccdc126, Timm22, Smarcal1, Xpot, Dynll1, Abcb8, Snw1, Ormdl3, Usp48, Sec11c, Mynn, Cfdp1, Vezt, Fgd6, Mtf2, Srsf2,
Mfsd11, Clp1, Sem1, Tmem258, Fen1, Ttc9b, Clec16a, Snrpd3, Gucd1, Rangap1, Jarid2, Specc1, Tmem147, Zc3h11a, Zbed6, Pigu, Fdps, Tial1, Slc27a4, Phb1, Ddx23, Smim30, Ddx47, Rbl2, Rexo2,
Tfeb, Tmem259, Abcf2, Ddx5, Cep95, Atp5mf, Sf3b2, Scrib, Peli1, Dnm1l, Dtx2, Banp, Arglu1, Cc2d1a, Brme1, Unk, Pacc1, Ing3, Prpf19, Zswim9, Lig1, Wbp2, Nutf2, Polk, Cert1,
Eloc, Rab5c, 4833439L19Rik, Polrmt, Tmed5, Ccdc18, Zbtb7a, Rnf10, Hscb, Chek2, Tmem161a, Ndufa9, Trir, Fam53c, Cwc22, Wrn, Purg, Top3a, Smcr8, Dffa, Srprb, Mex3a, Ero1b, Pnkd, Myl6b,
Wasf1, Cdc40, Kif13b, Aamp, Ctdp1, Aph1a, Ipo13, Mettl8, Dcaf17, Otud4, Zfp180, Ints9, Hmbox1, Rsbn1, Kctd20, Prim1, Gspt1, Fam168a, Zfp1, Rad18, Itpr1, Adipor2, Lrpprc, Nfxl1, Mob4,
Txnl4b, Dhx38, Mcph1, Fntb, Vcpip1, Ralbp1, Stau1, Usp35, Kctd21, Nr6a1, Stk25, Znfx1, Btrc, Jund, Timm13, Psmd4, Psmd7, Dnajb12, Nup153, Enkd1, 4933405L10Rik, Trmt1l, Swt1, Ppme1, C2cd3,
Cpap, Fam185a, Ccdc146, Rttn, Zfc3h1, Thap2, Edem3, Lrrc45, Cenpx, Rab30, Strn, Xrra1, Spcs2, Slc3a2, Haus1, Zfp691, Hsph1, Fam193a, Dcps, Erdr1x, Bub1b, Espl1, Exoc4, Sirt3, Psmd13,
Rbm38, Mrpl42, Cdk9, Ap5s1, Ahcyl2, Aak1, Fcsk, Daam1, Pemt, Cbr4, Ndufv1, Naa38, Cyb5d1, Ino80e, Hirip3, Sap30, Crnkl1, Cfap61, Cdk5, Snx27, Ap2s1, Mvb12a, Cant1, Hsbp1, Tssc4,
Phf12, Cep162, Zfp189, Mrpl50, Tcof1, Pibf1, Dis3, Bbs9, Ncoa3, Smim11, Ubqln4, Thap11, Lamtor2, Nop16, Higd2a, Suclg1, Ap2m1, Cic, Sertad3, Dync1i2, Zfr, Pcm1, Atp13a2, Lrrc51, Dnajc10,
Max, Srsf9, Pa2g4, Sgsm3, Cep128, Smim13, Ubap2, Psma2, Mrpl32, Fem1a, Klhl24, Slc37a3, Tpr, Odr4, Tnfaip1, Ift20, Pnpla6, Chmp4b, Togaram1, Klhl28, Mzf1, Kpna3, Mrpl34, N4bp2l2, Ppp6c,
Sirt2, Nfkbib, Tmod3, Rngtt, Dimt1, Abhd8, Ptprf, Fastkd1, Rlig1, Hikeshi, Rpl6, Ywhag, Wapl, Thyn1, Acad8, Akr1a1, Syt3, Thrap3, Gtpbp8, Afg1l, Etfdh, 4930579G24Rik, Akirin2, Pafah2, Ubqln1,
Bicd2, Tarbp2, Crcp, Tmem115, Ddb1, R3hcc1l, B3galnt2, St3gal2, Thoc3, Rpp30, Prcc, Zfp94, Alg14, Rab8b, Nudt13, Ccdc117, Slc38a9, Ccdc150, Polr1b, Pan3, Ksr1, Rab29, Abl1, Rubcn, Tmtc3,
Cep290, Rdh14, Tmed9, Ttc1, Wdpcp, Mdh1, Cnot1, Abi1, Gatb, Terf2, Cbll1, Usp5, Cdca3, Wdr59, Spc25, Mcm3, Ifrd2, Rab1a, Invs, Erp44, Nedd8, Gmpr2, Prkci, Eif4e, Sharpin,
Maf1, Snrpa1, Tgfbrap1, AI597479, Ciao2a, Zfp949, Ubxn8, Tmem208, Fbxl9, Taf8, Gtpbp2, Scaf1, Atp5f1d, Phf23, 9130401M01Rik, Tmem245, Rpl18a, Tmem214, Dhx33, Prpf4, Cdc26, Gpank1, Csnk2b, Haus6, Castor2,
Gpbp1l1, Skp2, Lmbrd2, Acly, Htra2, Ccdc77, Dynll2, Zfp566, Lztr1, Fam222a, Lta4h, Rps23, Lsm14a, Mrps25, Katnal1, Tsnaxip1, Ranbp10, Nudcd1, Eny2, Rpia, Ahdc1, Desi2, Ccp110, Rpl8, Gfus,
Vps50, Csrnp2, Rps26, Rabac1, Zfp637, Ppcdc, Prune1, Mindy1, Nsd3, Bcl2l12, Gsk3a, Tcp1, Mrpl18, Zfyve19, Dnajc17, Kbtbd7, Ca11, Timm21, Fbxo15, Zfp286, Nmt1, Zfp174, Lsm10, Dnajc12, Sf3b1,
Men1, Ube2l3, Sfxn5, Sh3bgrl2, Tonsl, Mitf, Bet1, Uba1, Rida, Pop1, Tle4, Fbf1, Napb, Zfp661, Gtse1, Prkn, Pacrg, Abraxas2, Rhbdd2, Wdcp, Cdk19, Ttc27, Zfp207, Cep97, Pde6d,
Cops7b, Cnih4, Edem2, Pprc1, Slc9d1, Dcun1d2, Plekha1, Ubl3, Zfp354c, Zw10, Zfp451, Zfp692, Grk5, Llgl1, Med11, Zfhx2, Atp5mc1, Zfp607b, Hsd17b4, Brd3, Adss, Ufsp2, Cfap96, Cdc25a, Klhl8,
Dennd1a, Mocs1, Sgf29, Trpc4ap, Zscan22, Arhgap44, Zdhhc16, Exosc1, Trub1, Zscan2, Txndc9, Sac3d1, Eif5b, Slc25a27, Cyp39a1, Vti1b, Eif5, Pank3, Ado, Ablim2, Commd9, Ate1, Fbxo46, Zfp277, Dock4,
Nrde2, Ptrhd1, Cenpo, Setmar, Etnk1, Zfp473, Vrk3, Crbn, Ric8b, Ubxn11, Retsat, Elmod3, Mea1, Klhdc3, Ttll12, Ubp1, Tln1, Creb3, Arl6ip1, Tfap4, Hexim1, Zmat5, Uqcr10, Zfp184, Fbxo9,
Cilk1, Tmem69, Acbd5, Ahctf1, Rps15a, Tmem11, Rpain, Snx17, Eif2b4, Ccdc28a, Papola, Ipo7, Cdc6, Clptm1l, Hbp1, Nop10, Eif2s2, Adat1, Map3k10, Gpt2, Ndufaf5, Esf1, Tpgs1, Ndc1, Agap1,
Dgat1, Mrto4, Emc1, Vrk1, Tmem129, Tacc3, Noc2l, Smg1, Upf3b, Rb1cc1, Uqcrc2, Clpp, Dctn2, Rpl15, Nkiras1, Rplp2, Arf1, Lman2, Iftap, Srcap, Sdccag8, Cep170, Suco, Usp16, Zfyve1,
Snx16, Rptor, Eral1, Marf1, Dus3l, Nprl2, Cyb561d2, Asxl1, Zfp128, Zfp280d, Ubr2, Taldo1, Mxi1, Derl1, Fbxw11, Cdip1, Capn15, Zfp14, Ctu1, Sec22a, 2210016L21Rik, Mrpl11, Trappc3, Mtmr2, Cfl1,
Gpkow, Casc3, Ppp1r7, Pask, Josd2, Clpb, Rbl1, Ubxn4, Cdca8, Airim, Cnot2, Dync1h1, Pum1, Atp5mj, Matcap2, Vipas39, Ahsa1, Pum2, Dpm2, Ushbp1, Babam1, Gtf2f1, Srrm2, Ubac1, Bod1,
Csde1, Zfp583, Thoc6, Hcfc1r1, Zfp110, Zfp212, Adck1, Cdca4, Zranb3, R3hdm1, Ttc41, Hsp90b1, Ppp2r5b, Zfp90, Ube3c, Fbxo48, Txlna, Zim1, Pes1, Nucb1, Zfp91, Lpxn, Ift70a1, Ccnt2, Ammecr1l,
Borcs7, Kpna1, Rmp64, Nup205, Ralgapa2, Rbm5, Hdhd5, Rpl7, Rdh10, Eif3c, Zfp354a, Vps41, Tatdn1, Ndufb9, Rnmt, Mims1, Mfn2, Pgm2l1, Nbr1, Brca1, Nt5c3, Kbtbd6, Mmachc, Ccdc163, Ythdf2,
Phactr4, Rps3, Ube2h, Slf2, Zfp369, Esco2, Rab1b, Zfp933, Cox7c, Hdac8, Rdh11, Sp4, Rrs1, Zcchc7, Thap12, Mtr, Stmn1, Fxr1, Prorp, Lin9, Cdc45, Rpap3, Skic3, Arsk, Acp6,
Ahcy, Rfx1, Exo1, Rpp40, Wrnip1, Slc38a7, Mis12, Derl2, Zfp46, Zfp146, Snx3, Irf2bp1, Kmt2b, Dars2, Slc33a2, Sap130, Zbtb44, Vasp, Mrpl45, Bub3, Eif3b, Tbx6, Dnajc18, Shmt2, Klhl17,
Supt4a, Rpl32, Rad50, Fis1, Sel1l, Zfp28, Wrap53, Trp53, Ifrd1, Hectd4, Zmym1, Cct8, Zfp428, Xndc1, Rnf121, Smc4, Ift80, Map3k12, Utp11, Snapin, Cbx1, Kif11, Rab3gap1, Sesn1, Cep57l1,
Tbc1d8b, Luc7l, Amn1, Cacfd1, Rbm26, Txndc12, Btf3l4, Eml6, Cdkn2aip, Pcmt1, Alkbh8, Mrps11, Mrpl46, Wrap73, Macroh2a1, Itch, Sirt4, Chchd3, Med26, Gtf2i, Zfp219, Trip11, Dcaf1, Pole3, 4933430I17Rik,
Peak1, Hmg20a, Zdhhc14, Ggps1, Arid4b, Zfp729b, Zfp780b, Med24, Ndufa3, Zfp444, Psmb3, Trim23, Trappc13, Shld3, Dgki, Atp6v1f, Wdr76, Mfap1a, Nek11, Aste1, Ccdc22, Wwox, Ndufb10, Zfp2, Dda1,
Slc25a19, Tmem59, Tceanc2, Nfatc2ip, Cpox, Eif3d, Snx5, Mgme1, Taf6, Cnpy4, Rtel1, Sufu, Actr1a, Tpgs2, AW554918, Actr8, Cend1, Snip1, Dnali1, Emsy, Map2k6, Zfp317, Pomt2, Gstz1, Rbm6,
Coa7, Tm9sf4, Prmt6, Mrpl48, Snrnp48, Smug1, Dync2i1, Plaa, Igsf9, Poc1a, Angel2, Tex30, Elp6, Clint1, Zfp169, Eri3, Abcc5, Rbm25, Tecpr2, Cinp, Nr1d1, Hace1, Zfp24, Mamstr, Ccdc90b,
Zfp281, Polr2b, Noa1, Inpp5b, Gmppa, Mfap1b, Ptdss2, Zfp239, Zfp263, Fbxl19, Dstyk, Dpm3, Psmc4, Pdia5, Inpp5k, Rfc4, Zfp60, Kif20b, Sephs1, Vapa, Mrps22, Kansl1, Ogfod1, Nudt21, Coa3,
Cntd1, Zup1, Cand1, Iqgap3, Klc1, Dync2li1, Afmid, Inip, Med17, Prrg2, Nosip, Srrm1, Atp6v0b, Phlpp1, Rnaseh2c, Ddx50, Ccdc34, Pus3, Ddx25, Itsn1, Cryzl1, Ssb, Kat2a, Zfp93, Trmt10b,
Kbtbd8, Wdr46, Pfdn6, Prkd3, Pih1d1, Aldh16a1, Fmc1, Tmem127, Ciao1, Micos13, Scamp4, Adat3, Wdfy2, Gabpa, Atp5pf, Rbm33, Samd12, Mei4, Rpl23a, Atl3, Med27, Snx11, Clcn7, Suz12, C87436,
Zfp420, Hcfc2, Tjap1, Ice1, Fam120c, Uba3, Rad51, Oscar, Zfp940, Dmac1, 1700008O03Rik, Dym, Washc3, Kif20a, Brd8, Rps27a, Clhc1, Armh3, Traf7, Zfp438, Ift70b, Zscan20, Rexo1, Tbc1d2b, Psmc3,
Ubald1, Pofut1, Plagl2, Mib2, L3mbtl2, Dnajc16, Immt, Bckdk, Letm1, Tpx2, Zfp748, Pom121, Fancg, Zfp729a, Exoc6b, Ssr2, Zfp74, Cdc34, Zfp513, Ndufa5, Asb15, D030056L22Rik, Mars1, Ppp1r12c, Son

Factor: Zfp143 (zinc finger protein 143)
